Organism: Gallus gallus
Source: Gene Ontology annotations
Aspect: molecular function
Evidence codes: IBA biological aspect of ancestor; IEA electronic annotation; IMP mutant phenotype

Genes annotated directly (1):
- APTX (aprataxin): enables, IMP PMID:16964241; IEA; IBA

GO term: DNA 5'-adenosine monophosphate hydrolase activity
Catalysis of the reactions: a 5'-end adenosine-5'-diphospho-5'-2'-deoxyribonucleoside-DNA + H2O = a 5'-end 5'-phospho-2'-deoxyribonucleoside-DNA + AMP + 2 H+; and: a 5'-end adenosine-5'-diphospho-5'-ribonucleoside-2'-deoxyribonucleotide-DNA + H2O = a 5'-end 5'-phospho-ribonucleoside-2'-deoxyribonucleotide-DNA + AMP + 2 H+. Nucleophilic release of a covalently linked adenylate residue from a DNA strand, leaving a 5' phosphate terminus.
Identifier: GO:0033699
Synonyms: DNA 5'-adenylate hydrolase activity
Parent terms: is a pyrophosphatase activity
